Organism: Homo sapiens
Source: GenCC gene-disease validity submissions

Genes (1):
- XYLT1 (xylosyltransferase 1): strong (autosomal recessive, Labcorp Genetics (formerly Invitae)) PMID:121326 PMID:281900; strong (autosomal recessive, G2P) PMID:23982343 PMID:24581741; strong (autosomal recessive, PanelApp Australia) PMID:22711505 PMID:23982343

Disease: Desbuquois dysplasia 2
Identifier: MONDO:0014343
